17638852-Table3
Homo sapiens, Harmonizome dataset GeneSigDB Published Gene Signatures

Study: PMID:17638852
Link: http://genesigdb.org/genesigdb/signaturedetail.jsp?signatureId=17638852-Table3
Set type: PubMedID
Association: gene-PubMedID associations by PubMedID of publication reporting gene signature
Measurement: association by data aggregation

Genes (19):
- SEMA3B (semaphorin 3B)
- COL7A1 (collagen type VII alpha 1 chain)
- PPFIBP1 (PPFIB scaffold protein 1)
- LAMC3 (laminin subunit gamma 3)
- FCGBP (Fc gamma binding protein)
- PARD3 (par-3 family cell polarity regulator)
- ST6GALNAC2 (ST6 N-acetylgalactosaminide alpha-2,6-sialyltransferase 2)
- LCE2B (late cornified envelope 2B)
- LORICRIN (loricrin cornified envelope precursor protein)
- CD207 (CD207 molecule)
- TCF7L1 (transcription factor 7 like 1)
- FLG (filaggrin)
- LTBP4 (latent transforming growth factor beta binding protein 4)
- MATN4 (matrilin 4)
- NFIC (nuclear factor I C)
- EPS8L1 (EPS8 signaling adaptor L1)
- CST6 (cystatin E/M)
- CTNNBIP1 (catenin beta interacting protein 1)
- HLA-DQB2 (major histocompatibility complex, class II, DQ beta 2)
